GO term: vesicle membrane tethering activity
Species: Drosophila melanogaster
Database: Gene Ontology annotations
Description: A membrane-membrane adaptor activity that provides the first point of contact and physically bridges the vesicle membrane and its target membrane prior to vesicle docking and fusion.
Identifier: GO:7770062
Synonyms: vesicle membrane tether activity; vesicle tethering activity
Parent terms: is a membrane-membrane adaptor activity
Aspect: molecular function
Evidence codes: IC inferred by curator; IMP mutant phenotype; NAS non-traceable author statement

Genes annotated directly (11):
- brp (bruchpilot): enables, IMP PMID:20980589; IMP PMID:30782781
- Exo70 (Exocyst 70): enables, NAS PMID:10798391
- Exo84 (Exocyst 84): enables, NAS PMID:10798391
- Gmap (Golgi microtubule-associated protein): enables, IMP PMID:36103876
- Golgin84 (Golgin-84): enables, IMP PMID:36103876
- Sec10 (Secretory 10): contributes to, IC PMID:17151602
- Sec15 (Secretory 15): contributes to, IC PMID:17151602
- Sec5 (Secretory 5): enables, NAS PMID:10798391
- Sec6 (Secretory 6): enables, NAS PMID:10798391
- Sec8 (Secretory 8): contributes to, IC PMID:17151602 | enables, NAS PMID:10798391
- Tmf (TATA element modulatory factor): enables, IMP PMID:36103876
